disaccharide metabolic process
Homo sapiens, Gene Ontology annotations

The chemical reactions and pathways involving any disaccharide, sugars composed of two monosaccharide units.

Identifier: GO:0005984
Synonyms: disaccharide metabolism
Parent terms: is a oligosaccharide metabolic process
Child terms with annotated genes: maltose metabolic process (2); sucrose metabolic process (2); lactose metabolic process (3); trehalose metabolic process (1); disaccharide biosynthetic process (2); disaccharide catabolic process (5); cellobiose metabolic process (1)
Aspect: biological process
Evidence codes: IEA electronic annotation; TAS traceable author statement

Genes annotated directly (2):
- GAA (alpha glucosidase): involved in, IEA
- IDUA (alpha-L-iduronidase): involved in, TAS PMID:2470345

Further genes annotated to more specific terms (7):
B4GALT1, LALBA, LCT, MGAM, MGAM2, SI, TREH
